Organism: Mus musculus
Source: Enrichr library MGI Mammalian Phenotype 2017
Set type: genes associated with a phenotype

Genes (75):
Acvrl1 Adgra2 Ager Amot Angpt2 Anxa2 Arap3 Arid2 Arnt Birc6 Bmp4 Ccm2 Ccn2 Cdh5 Clic4 Cxcl12 Cxcr4 Dicer1 Dock4 Efnb2 Epas1 Epha2 Ephb4 Flna Flnb
Gna13 Gpr4 Hif1a Itgb8 Kctd10 Klf15 Map2k1 Mapk14 Mapk7 Meis1 Mib1 Mmp2 Mmp9 Mpi Myb Mycn Ncf1 Myc Nos3 Ovol2 Pdgfrb Pfkm Pik3ca Plekhg5 Ppp3r1
Prdm6 Psen1 Pgf Pth Qki Reck Robo4 Rspo3 Runx1 Serpinf1 Sharpin Strap Tdg Tek Tgfbr1 Thbs2 Ttn Ubp1 Ubr5 Vav3 Vezf1 Vim Wasf2 Wnk1 Zfp36l1

Set: MP:0000260 abnormal angiogenesis
